DA4(WBbt:0004865)
Caenorhabditis elegans, WormEnrichr library Anatomic Associations WormBase 2018

Set type: genes associated with an anatomical structure

Genes (9):
ace-2, cfi-1, cho-1, coq-8, crim-1, dbl-1, unc-129, unc-17, unc-53
